GO term: vascular wound healing
Species: Canis lupus familiaris
Database: Gene Ontology annotations
Description: Blood vessel formation when new vessels emerge from the proliferation of pre-existing blood vessels and contribute to the series of events that restore integrity to damaged vasculature.
Identifier: GO:0061042
Parent terms: is a angiogenesis involved in wound healing
Aspect: biological process
Evidence codes: IEA electronic annotation

Genes annotated directly: involved in, IEA (7):
- ADIPOR2 (adiponectin receptor 2)
- CD34 (CD34 molecule)
- GATA2 (GATA binding protein 2)
- HPSE (heparanase)
- MCAM (melanoma cell adhesion molecule)
- NDNF (neuron derived neurotrophic factor)
- NPR2 (natriuretic peptide receptor 2)
